TPGS1 (Homo sapiens): relations recorded in MSigDB transcription factor motif sets

TPGS1 has its expression controlled by ELK1; ETS1; HAND1.